# increased vascular endothelial cell adhesion

Organism: Mus musculus
Source: Mouse Genome Informatics, Mammalian Phenotype annotations of single-gene genotypes

greater than expected ability of an endothelial cell in the vasculature to adhere to another cell or to a non-cellular component of the environment

Genes whose perturbation gives this phenotype (1):
- Adipoq (adiponectin, C1Q and collagen domain containing): Adipoq<tm1Chan>/Adipoq<tm1Chan> PMID:17549259; Adipoq<tm1Chan>/Adipoq<+> PMID:17549259

Identifier: MP:0020318
Parent terms: is a increased cell adhesion; is a abnormal vascular endothelial cell adhesion
